Compound: PD181909
Species: Homo sapiens
Database: Probes & Drugs

Targets (5):
- CYP2D6 (cytochrome P450 family 2 subfamily D member 6 (gene/pseudogene)): biochemical pActivity 6.36
- KCNH2 (potassium voltage-gated channel subfamily H member 2): cellular pActivity 4.94
- OPRD1 (opioid receptor delta 1): cellular pActivity 7.36
- OPRK1 (opioid receptor kappa 1): cellular pActivity 6.25
- OPRM1 (opioid receptor mu 1): cellular pActivity 5.57
